# 3MC syndrome 3

Organism: Mus musculus
Source: Alliance of Genome Resources disease annotations
Evidence codes: IEA electronic annotation

A 3MC syndrome that has material basis in a compound heterozygous mutation in the COLEC10 gene on chromosome 8q24.

Associated genes (1):
- Colec10 (collectin sub-family member 10): implicated via orthology, IEA based on COLEC10 (Hsa)

Identifier: DOID:0060577
Synonyms: 3MC3; COLEC10-RELATED CONDITION; facial clefting syndrome, Gypsy type; Malpuech facial clefting syndrome; Malpuech syndrome
Parent terms: is a 3MC syndrome; is a congenital heart disease; is a Developmental Disabilities
